GO term: tRNA-intron endonuclease complex
Species: Xenopus laevis
Database: Gene Ontology annotations
Description: A protein complex that catalyzes the endonucleolytic cleavage of pre-tRNA, producing 5'-hydroxyl and 2',3'-cyclic phosphate termini, and specifically removing the intron.
Identifier: GO:0000214
Synonyms: SEN complex; tRNA splicing endonuclease complex
Parent terms: is a nuclear protein-containing complex; is a endoribonuclease complex
Aspect: cellular component
Evidence codes: IEA electronic annotation; ISS sequence or structural similarity

Genes annotated directly (3):
- tsen34.L (tRNA splicing endonuclease subunit 34 L homeolog): part of, IEA
- tsen2.L (tRNA splicing endonuclease subunit 2 L homeolog): part of, IEA
- clp1.L (cleavage factor polyribonucleotide kinase subunit 1 L homeolog): part of, ISS; IEA
